# I band

Organism: Homo sapiens
Source: Enrichr library Jensen COMPARTMENTS
Set type: proteins located in a subcellular compartment
Resource: http://compartments.jensenlab.org/

Genes (123):
ACTC1, ACTN2, ACTN4, ADRA1A, AHNAK2, AKAP4, ALDOA, ANK1, ANK2, ANK3, ANKRD1, ANKRD2, ATP2A1, ATP2B4, BAG3, BIN1, BMP10, CACNA1C, CACNA1D, CACNA1S, CAPN3, CASQ1, CASQ2, CAV3, CAVIN4,
CFL2, CRYAB, CSRP3, CTNNB1, DES, DMD, DNAJB6, DST, FBP2, FBXL22, FBXO22, FBXO32, FERMT2, FHL2, FHL3, FHOD3, FKBP1A, FKBP1B, FLNB, FLNC, FRG1, GLRX3, HDAC4, HOMER1, HRC,
HSPB1, IGFN1, ITGB1BP2, JPH1, JPH2, JUP, KAT2B, KCNA5, KCNE1, KCNN2, KLHL40, KRT19, KRT8, KY, LDB3, MTM1, MYH6, MYH7, MYL12B, MYL3, MYL9, MYOT, MYOZ1, MYOZ2, MYOZ3,
MYPN, MYZAP, NEB, NEBL, NEXN, NOS1, NOS1AP, OBSCN, OBSL1, PAK1, PALLD, PARVA, PARVB, PDE4B, PDLIM3, PGM5, PPP1R12A, PPP1R12B, PPP2R5A, PPP3CA, PPP3CB, PSEN2, RYR1, RYR2, RYR3,
S100A1, SCN1A, SCN3B, SCN5A, SCN8A, SLC4A1, SLC8A1, SMN1, SMN2, SMTNL1, SORBS2, SRI, STUB1, SYNC, SYNE2, SYNPO, SYNPO2, SYNPO2L, TCAP, TRIM54, TRIM63, TTN, XIRP2
